GOBP_REGULATION_OF_TERMINATION_OF_DNA_TEMPLATED_TRANSCRIPTION
Mus musculus, MSigDB 2026.2.Mm, GO biological process

regulation of termination of DNA-templated transcription

Exact source: GO:0031554

Members (9):
- Scaf8 (SR-related CTD-associated factor 8)
- Ppp1ca (protein phosphatase 1 catalytic subunit alpha)
- Wnk1 (WNK lysine deficient protein kinase 1)
- Scaf4 (SR-related CTD-associated factor 4)
- Zmpste24 (zinc metallopeptidase, STE24)
- Ppp1r10 (protein phosphatase 1, regulatory subunit 10)
- Per2 (period circadian clock 2)
- Setx (senataxin)
- Prr3 (proline-rich polypeptide 3)
